Organism: Xenopus laevis
Source: Gene Ontology annotations
Aspect: molecular function
Evidence codes: IEA electronic annotation

Genes annotated directly (1):
- upb1.S (ureidopropionase, beta S homeolog): enables, IEA

GO term: beta-ureidopropionase activity
Catalysis of the reaction: N-carbamoyl-beta-alanine + H2O = beta-alanine + CO2 + NH4+.
Identifier: GO:0003837
Parent terms: is a hydrolase activity, acting on carbon-nitrogen (but not peptide) bonds, in linear amides
